Organism: Mus musculus
Source: miEAA, miRPathDB GO Molecular function mature

microRNAs (1):
- mmu-miR-1960

microRNA set: galactosyltransferase activity
